# PMC7426400-Data Sheet 1.docx-5-ARID3A ARID3A

Organism: Homo sapiens
Source: Enrichr library Rummagene transcription factors
Set type: gene sets mined from supplementary tables of open-access papers
Resource: https://rummagene.com/

Genes (11):
- CEBPB (CCAAT enhancer binding protein beta)
- E2F4 (E2F transcription factor 4)
- ETS1 (ETS proto-oncogene 1, transcription factor)
- GABPA (GA binding protein transcription factor subunit alpha)
- IKZF1 (IKAROS family zinc finger 1)
- MTA3 (metastasis associated 1 family member 3)
- NFYB (nuclear transcription factor Y subunit beta)
- RELA (RELA proto-oncogene, NF-kB subunit)
- SP4 (Sp4 transcription factor)
- SUZ12 (SUZ12 polycomb repressive complex 2 subunit)
- TRIM28 (tripartite motif containing 28)

Study: PMC7426400
